# Glycogen Binding (GO:2001069)

Organism: Homo sapiens
Source: Enrichr library GO Molecular Function 2026
Set type: genes annotated to a Gene Ontology molecular function
Resource: http://www.geneontology.org/

Genes (9):
- EPM2A (EPM2A glucan phosphatase, laforin)
- PPP1R3A (protein phosphatase 1 regulatory subunit 3A)
- PPP1R3B (protein phosphatase 1 regulatory subunit 3B)
- PPP1R3C (protein phosphatase 1 regulatory subunit 3C)
- PPP1R3D (protein phosphatase 1 regulatory subunit 3D)
- PPP1R3E (protein phosphatase 1 regulatory subunit 3E)
- PPP1R3F (protein phosphatase 1 regulatory subunit 3F)
- PPP1R3G (protein phosphatase 1 regulatory subunit 3G)
- STBD1 (starch binding domain 1)
